Organism: Aspergillus nidulans FGSC A4
Source: Gene Ontology annotations
Aspect: molecular function
Evidence codes: IBA biological aspect of ancestor; IEA electronic annotation; IMP mutant phenotype

Genes annotated directly (1):
- acuE: enables, IMP PMID:3622; IBA; IEA

GO term: malate synthase activity
Catalysis of the reaction: acetyl-CoA + glyoxylate + H2O = (S)-malate + CoA + H+.
Identifier: GO:0004474
Parent terms: is a acyltransferase activity, acyl groups converted into alkyl on transfer
